glucosamine 6-phosphate N-acetyltransferase activity
Rattus norvegicus, Gene Ontology annotations

Catalysis of the reaction: D-glucosamine 6-phosphate + acetyl-CoA = N-acetyl-D-glucosamine 6-phosphate + CoA + H+.

Identifier: GO:0004343
Synonyms: glucosamine-phosphate N-acetyltransferase activity
Parent terms: is a N-acetyltransferase activity
Aspect: molecular function
Evidence codes: IBA biological aspect of ancestor; IDA direct assay; IEA electronic annotation; ISO sequence orthology

Genes annotated directly (2):
- Gnpnat1 (glucosamine-phosphate N-acetyltransferase 1): enables, IDA PMID:3792612; IEA; ISO
- Gnpnat1-ps1 (glucosamine-phosphate N-acetyltransferase 1, pseudogene 1): enables, IEA; IBA
